SH3BGRL2
Homo sapiens, miEAA, NPInter mature

microRNAs (20):
- hsa-miR-766-3p
- hsa-miR-590-3p
- hsa-miR-15b-3p
- hsa-miR-374b-3p
- hsa-miR-4303
- hsa-miR-875-3p
- hsa-miR-6838-5p
- hsa-miR-874-3p
- hsa-miR-183-3p
- hsa-miR-640
- hsa-miR-424-3p
- hsa-miR-24-2-5p
- hsa-miR-510-5p
- hsa-miR-24-1-5p
- hsa-miR-195-3p
- hsa-miR-16-1-3p
- hsa-miR-382-3p
- hsa-miR-15a-3p
- hsa-miR-495-3p
- hsa-miR-497-3p
